NOMO1
Homo sapiens, Harmonizome dataset CCLE Cell Line Gene Expression Profiles

Set type: cell line
Association: gene-cell line associations by differential expression of gene across cell lines
Measurement: gene expression by microarray

High expression (537):
IGSF6, DEFB1, F13A1, IL31RA, TAL2, GPR20, CHCHD7, PLD4, MS4A7, LOC200772, FRY-AS1, HHLA2, TLR8, ITGAM, CD300LB, TDRD7, CXCR2, FBXO4, SERPINB10, CA5BP1, FTCDNL1, LILRA5, MBNL1, TNN, LYZ,
PLAG1, AK2, SLC25A40, IRAK3, SIRPD, SCPEP1, FAR2, GPRASP3, MIS18BP1, TOP1MT, RNASE6, FRY, RSBN1L, DEFA4, AP5B1, CCL23, APAF1, GAPT, LINC00477, PILRA, SEL1L2, NFAM1, GANC, TET2, CAT,
ZNF789, BEX1, LOC153684, RFC2, NCOA4, ERLIN1, SAMHD1, MICU1, PARVG, TRIM35, CACNB1, ATG16L2, MRTFA, HOMER3, HOXA6, HK3, FCAR, LILRB2, MS4A4A, AIF1, SIRPB2, COL24A1, ADA2, SERPINI2, NXF3,
EEF1AKMT1, CTSG, BRCA2, KIAA0930, DYNC1I1, MIR17HG, LDHD, NSUN5, SLC15A2, RAB2A, OVOL1, TRAPPC9, PHKA2, HAL, EXOC3, C3orf80, AGO4, NLRC4, ICAM3, NAGA, WDR49, KCNE5, LOC100506585, S100A12, DPEP2,
LOC339874, ZNF521, CDK6, LYST, SCGB3A1, MS4A6A, SERPINB8, KLHDC1, LY86, ACTR2, CLASP2, NUDT16L2P, C1orf162, EMB, MNDA, RXFP2, TMEM38B, CLEC11A, COL23A1, SLC22A15, MFSD1, FUT4, HGSNAT, ACRBP, ZCWPW1,
RNASE2CP, ZBTB33, ZNF438, DOCK2, MS4A14, TASL, ZMYM6, OTULINL, B3GNT7, ATP8B4, TGM5, NIPSNAP3A, LOC283887, MT1G, TBC1D1, TSLP, P2RY13, SLC66A3, RNASE2, KBTBD11, DHRS9, ITGAX, RET, BMX, OTOF,
GZMH, HP, FCN1, CSF3R, AOAH, CARD9, SLC38A9, YWHAG, RALGAPA2, NRGN, DENND1A, ADGRA2, TOR2A, LAT2, RNASE3, CLEC4A, IL10RB, AKR7A2, DCAF12, MDH2, MRPL33, TYROBP, SIGLEC17P, APOBR, BST1,
SKIDA1, PLD3, FES, CLEC12A, TMEM170B, GTPBP10, TLR2, LRCH4, EPB41L3, HIP1, TBC1D12, PTPRN2, LRMDA, GATAD1, KCNN2, NNT, SIGLEC9, TSPOAP1, DPEP3, CX3CR1, BCL7B, DES, CCDC169, ELANE, TIFAB,
PADI4, CDHR1, CLEC12B, IL18RAP, KRIT1, PNPLA1, MSRA, RETN, CYP51A1, GOLPH3, APPL1, NUDT7, ST3GAL3, SLFN13, KLRF1, CLEC10A, CD68, LRRC8C, SIRPB1, TBL2, TNFSF13B, RPA4, CYBB, JARID2, NIPSNAP3B,
MTARC1, IL18R1, OAZ1, PECAM1, BPI, SLC26A8, FAM107B, ZEB2, PTGER2, PSTPIP2, PRAM1, NME8, ATG3, PLAC8, DCANP1, GLYATL1, MPO, GLT1D1, ADPGK, ITGAL, CFD, CNR2, SLC8B1, SIGLEC7, AAK1,
ANXA2R, GRIK1, PIK3CB, SMYD3, GPR34, SPIDR, NLRP3, PLPPR3, FLT3, GABRA4, PPP1R27, PRLR, DEFA6, ARPC4, PDE7A, SUB1, FBXL17, CHST13, ELF1, SEC23B, DACH1, FOSL2, SLCO4C1, BAZ1B, ANP32A-IT1,
CIDEB, ANKRD55, MCEMP1, PRTN3, LILRA1, DYNLT5, PAQR8, CHSY1, ARMCX5, EVI2B, GZMA, PSMA8, ZFP57, LTA4H, LOC646214, JMJD1C, SH3KBP1, DMRT3, HCK, CCR2, LILRA2, NIPBL, ART3, ORM2, MTRR,
PARP8, EAF2, MYO1F, ERLIN2, SLC29A4, ATG7, XIST, TRIM21, PAPLN, ARL8B, PLB1, CEP63, NCBP3, IL17RA, COLQ, FCER1G, TPP1, IFT122, MAN2B1, CNTRL, LPL, ABCB7, RHOG, AZU1, SPI1,
MCM2, N4BP2L2, RBM48, USP51, LRRC25, HLA-DRB6, ADGRL2, CCR1, CD1D, CNOT8, CD177, ADAMDEC1, RRAGB, IL12A, TRAPPC11, RASGRP4, LRG1, CARF, ORM1, ZNF577, PAK1, IFT57, RAB3D, C5orf22, VAT1L,
LAIR1, GRN, NMNAT3, IGSF10, SPG21, CYSLTR1, S100A8, UBA7, DYSF, ACP3, TAOK3, LST1, THBS4, ERI2, S1PR3, PHACTR3, RBKS, ARSD, PIWIL4, DBNL, SLC14A2, GSAP, OLIG1, OLIG2, AMMECR1,
SLC2A9, DBR1, CEBPE, NKG7, MYLIP, CD300LF, CD84, CCDC88B, CLTCL1, WDR70, PARL, CBL, LOC100507642, FNDC10, DGLUCY, CD101, OFD1, TSKS, SLC51A, ELP3, ASGR2, HOXA5, HOXA10, ITGB2, PYCARD,
ZFP36L2, LINC01590, BBX, CFAP119, SMIM19, HELB, ZDHHC2, SESN1, GTSF1, SDHAF3, CAMK1, C16orf54, UPK3A, LOC100506882, AP1S2, MPP7, SPINK2, AKAP17A, SFMBT2, GALT, GIGYF1, SNHG6, MSL2, SLC10A7, RGS18,
LOC643072, INPP5D, NEIL3, CLEC5A, PGPEP1, KIR2DL4, U2SURP, THEM4, C1QTNF4, CLSTN2, CYRIB, LARP4B, LOC100505932, RBBP7, ELOVL3, CCDC149, DOK2, STAC3, FOXP1-IT1, KIT, KRT31, LOC283588, RAB27A, ZMYM4, LTC4S,
MATK, DGKZ, FYB1, PTEN, MSN, IRX3, RRN3P2, ZNF169, ETFBKMT, PENK, NHLRC3, LTB4R, SNHG7, VAMP8, DAP, ARPC2, TSPAN32, RNF166, TDRD10, AKAP10, TFEC, SNAI3, TESMIN, ATPAF2, SHISAL2A,
ARL2, ARFGAP2, MT1F, SCAF11, SFSWAP, GNAI2, SPNS3, MBD4, DPP7, LOC100507330, MYLK4, LOC401463, MYCBP2, PIK3R6, ERMARD, PPIP5K2, NOXA1, MGC16142, CPD, BLM, HCLS1, AASDH, HOXA11, ZDHHC3, TMEM176B,
PCNX1, LOC100507501, TOR1AIP1, IL3RA, HAAO, PIK3R5, SMIM12, HNRNPU, P2RX1, AHRR, DZANK1, CORO7, USP44, SLA, CLEC2B, STIM1, FCGRT, LOC286367, SLC66A1, TBCK, PDE3B, BAZ2B, FOXR1, VPS35L, CEBPA,
PAN3, CD93, CCDC125, C2, FLJ32255, PAN3-AS1, ZNF700, GPCPD1, OR7A17, TRERF1, TLR4, GGA2

Low expression (253):
SLC25A25, SPMIP2, TRIM37, MLN, LRWD1, MAPK8IP2, TP53I3, DUSP14, PPP1R17, NAMPT, C20orf173, CASKIN1, AUH, ISCA1, SH3PXD2A, PLAA, PMPCB, LINC00305, DUSP16, TULP3, ARHGAP5, FASTK, RAB23, CFAP107, FOCAD,
TTL, CD59, FOXB1, MORN5, FUT1, EXT1, LRRTM1, ANKRD34A, GCNT7, C10orf62, PARD3, RNF133, SRPK2, DRC10, CALM2, ORC5, EIF4G2, PDZD11, GFRA1, SDR16C5, CFAP36, PTS, NR2E3, GCC1, ZC3HC1,
SYNE2, POU2AF3, LOC100506236, KLHDC8A, YIF1A, SPATA17, DDA1, SERPINB3, ZFHX3, NDRG4, HRAS, SWI5, RGS9BP, TEF, SOX1, DDN, HCN2, SLC4A2, GRK1, CTTN, DMWD, SLC44A2, CNPY2, NEUROG2, SMCR5,
REC8, UBE3C, AMMECR1L, CISD1, BCL2L1, GFPT1, SPATA31E1, STK32A, PTK2, ALB, IGDCC4, TRBV25-1, DNAJB9, ANKRD52, DLK2, EN1, UBQLN3, CCKAR, FABP1, RASL12, FDX2, KIF3A, TRIM47, NCKAP1, COG5,
C5orf24, MAP1LC3B, MED17, PFN2, ARHGEF12, SELENOS, NAA10, IFT74, CHADL, CAAP1, SURF2, OR10H2, GPR50, BPGM, SLC38A11, RARRES2, PTDSS2, POLR2J, MAP3K6, ATG101, WASF1, GDF2, ARL6, PTGIS, CUL1,
MELK, IL17RE, ZNF30, ACTL9, SLC5A12, CFAP65, UNC13A, CXCL3, ACSM5, PPP1R37, MTRFR, DNM3, RHCG, LOC100289230, GARRE1, NKX2-8, NKX2-2, ARHGAP5-AS1, UBQLN1, OR2H2, JUN, LGALS3BP, WFDC10B, WASL, NACAD,
KLHL27, CALU, ZNF473CR, CXCL17, PCDHB7, RFTN2, PCDH11Y, ARHGAP39, PDZD9, RHEB, PPM1J, DSTN, PCDHB13, PLA2G1B, RIIAD1, DKFZP434J0226, LRRC42, DYNC2I1, CDR2, SSX1, EMCN, KIAA1191, CYB5D1, DRD4, DYNC1H1,
EMC9, IFT56, ABI2, OTUD7B, LOC100506860, CDC42BPA, CASC2, SPMIP8, ZDHHC1, INTU, SFTPA2, PHGR1, ARSI, SEMA4B, GPC2, MYF5, MAB21L4, RMDN3, APBB1, LPA, NDUFB2, LCN12, IGSF8, MOSPD1, DUSP1,
KLHDC10, HIVEP2, C9orf85, GAPDH, FAM30A, RGS3, RDH11, NPC1L1, LINC01549, UBFD1, FAM227B, MED19, SPTLC1, DENND4C, LGMN, NKIRAS1, CDC42EP2, SEPTIN9, FNBP1L, PCGF2, SARS1, WHRN, MMP24, NPPB, ARHGEF37,
GIMAP7, OTX1, UBE2H, CSRP2, PLA2G12B, FAM169BP, LRRC8A, TYRO3P, SOX2, KCNQ1DN, EPO, CRISP3, MARCHF4, RINT1, VEPH1, NAA35, ZP4, PSMD9, PEA15, TNFAIP1, YRDC, TRAF4, PGM5, KLHL9, ZIC4,
CABP4, CTXN1, SPMIP5
